negative regulation of triglyceride biosynthetic process
Sus scrofa, Gene Ontology annotations

Any process that decreases the rate, frequency, or extent of triglyceride biosynthesis. Triglyceride biosynthesis is the collection of chemical reactions and pathways resulting in the formation of triglyceride, any triester of glycerol.

Identifier: GO:0010868
Synonyms: negative regulation of triacylglycerol biosynthetic process
Parent terms: is a regulation of triglyceride biosynthetic process; is a negative regulation of lipid biosynthetic process; is a negative regulation of triglyceride metabolic process
Regulates: negatively regulates triglyceride biosynthetic process
Aspect: biological process
Evidence codes: IEA electronic annotation

Genes annotated directly (2):
- SIK1 (salt inducible kinase 1): involved in, IEA
- TMX1 (thioredoxin related transmembrane protein 1): involved in, IEA
